# Periodic fever

Organism: Homo sapiens
Source: Human Phenotype Ontology gene annotations

Episodic fever that recurs at regular intervals.

Genes with this phenotype in their diseases (6):
- NLRP3 (NLR family pyrin domain containing 3): autosomal dominant nonsyndromic deafness 34 (OMIM:617772)
- RNU2-2 (RNA, U2 small nuclear 2): developmental and epileptic encephalopathy 119 (OMIM:621304, 1/1)
- RC3H1 (ring finger and CCCH-type domains 1): hemophagocytic lymphohistiocytosis, familial, 6 (OMIM:618998, 1/1)
- TRNT1 (tRNA nucleotidyl transferase 1): congenital sideroblastic anemia-B-cell immunodeficiency-periodic fever-developmental delay syndrome (OMIM:616084)
- ELANE (elastase, neutrophil expressed): Cyclic neutropenia (ORPHA:2686, frequent)
- LACC1 (laccase domain multifunctional purine nucleosidase 1): juvenile arthritis due to defect in LACC1 (OMIM:618795, 13/13)

Identifier: HP:0032323
Parent terms: is a Recurrent fever
Child terms with annotated genes: Quotidian fever (1)
